Organism: Homo sapiens
Source: MSigDB 2026.2.Hs, GO biological process

Members (89):
- DUSP2 (dual specificity phosphatase 2)
- ITGB1 (integrin subunit beta 1)
- PAF1 (PAF1 component of Paf1/RNA polymerase II complex)
- MESP2 (mesoderm posterior bHLH transcription factor 2)
- ITGB4 (integrin subunit beta 4)
- COL5A1 (collagen type V alpha 1 chain)
- CDC73 (cell division cycle 73)
- DKK1 (dickkopf Wnt signaling pathway inhibitor 1)
- DUSP5 (dual specificity phosphatase 5)
- LHX1 (LIM homeobox 1)
- NODAL (nodal growth differentiation factor)
- BRD3 (bromodomain containing 3)
- LAMB3 (laminin subunit beta 3)
- ITGB5 (integrin subunit beta 5)
- COL5A2 (collagen type V alpha 2 chain)
- MIR145 (microRNA 145)
- FZD7 (frizzled class receptor 7)
- DUSP4 (dual specificity phosphatase 4)
- ITGA2 (integrin subunit alpha 2)
- EOMES (eomesodermin)
- AHDC1 (AT-hook DNA binding motif containing 1)
- COL7A1 (collagen type VII alpha 1 chain)
- KLF4 (KLF transcription factor 4)
- LEO1 (LEO1 component of Paf1/RNA polymerase II complex)
- POU5F1 (POU class 5 homeobox 1)
- TBX19 (T-box transcription factor 19)
- TRIM15 (tripartite motif containing 15)
- MIR150 (microRNA 150)
- SOX17 (SRY-box transcription factor 17)
- COL4A2 (collagen type IV alpha 2 chain)
- COL12A1 (collagen type XII alpha 1 chain)
- SNAI1 (snail family transcriptional repressor 1)
- ATOH8 (atonal bHLH transcription factor 8)
- MMP2 (matrix metallopeptidase 2)
- ITGAV (integrin subunit alpha V)
- BMP4 (bone morphogenetic protein 4)
- SMAD2 (SMAD family member 2)
- CTR9 (CTR9 component of Paf1/RNA polymerase II complex)
- MIXL1 (Mix paired-like homeobox)
- SIX2 (SIX homeobox 2)
- KDM6B (lysine demethylase 6B)
- KIF16B (kinesin family member 16B)
- ITGB2 (integrin subunit beta 2)
- HOXA11 (homeobox A11)
- DUSP1 (dual specificity phosphatase 1)
- SETD2 (SET domain containing 2, histone lysine methyltransferase)
- FGFR2 (fibroblast growth factor receptor 2)
- COL11A1 (collagen type XI alpha 1 chain)
- INHBA (inhibin subunit beta A)
- EYA2 (EYA transcriptional coactivator and phosphatase 2)
- MIR200C (microRNA 200c)
- LAMA3 (laminin subunit alpha 3)
- ITGA5 (integrin subunit alpha 5)
- COL6A1 (collagen type VI alpha 1 chain)
- NANOG (Nanog homeobox)
- LAMB1 (laminin subunit beta 1)
- MMP9 (matrix metallopeptidase 9)
- SCX (scleraxis bHLH transcription factor)
- PAX2 (paired box 2)
- TBXT (T-box transcription factor T)
- ITGA8 (integrin subunit alpha 8)
- GJA1 (gap junction protein alpha 1)
- WLS (Wnt ligand secretion mediator)
- CRB2 (crumbs cell polarity complex component 2)
- MMP15 (matrix metallopeptidase 15)
- ITGA4 (integrin subunit alpha 4)
- SOX7 (SRY-box transcription factor 7)
- BMPR2 (bone morphogenetic protein receptor type 2)
- MMP14 (matrix metallopeptidase 14)
- HMGA2 (high mobility group AT-hook 2)
- FOXC1 (forkhead box C1)
- MACROH2A1 (macroH2A.1 histone)
- ITGB3 (integrin subunit beta 3)
- MMP8 (matrix metallopeptidase 8)
- MESP1 (mesoderm posterior bHLH transcription factor 1)
- FN1 (fibronectin 1)
- RTF1 (RTF1 homolog, Paf1/RNA polymerase II complex component)
- MSGN1 (mesogenin 1)
- MIR1-1 (microRNA 1-1)
- ITGA3 (integrin subunit alpha 3)
- VTN (vitronectin)
- ITGA7 (integrin subunit alpha 7)
- APELA (apelin receptor early endogenous ligand)
- GSC-DT (GSC divergent transcript)
- TBX20 (T-box transcription factor 20)
- WNT3A (Wnt family member 3A)
- SOX2 (SRY-box transcription factor 2)
- COL8A1 (collagen type VIII alpha 1 chain)
- TAF10 (TATA-box binding protein associated factor 10)

Gene set: GOBP_FORMATION_OF_PRIMARY_GERM_LAYER
formation of primary germ layer
Exact source: GO:0001704
